Transcription factor: ZNF263 (zinc finger protein 263)
Species: Homo sapiens
Database: ChEA3 tissue library, heart
Content: genes co-expressed with the factor in samples of this tissue

Co-expressed genes (300):
ZNF317, PHF5A, PIH1D1, GTF2B, STYXL1, RECQL5, TGDS, ZNF691, MEPCE, AIRIM, USF1, GMPR2, TTC9C, TYW1, MMS19, ATG13, BUD31, BIN3, TENT4A, CDC42SE1, XRCC6, DDX47, TMEM234, BRD2, IP6K1,
PRCC, PDCD7, SMG8, WTAP, NOP2, CLP1, MED26, TIMM10B, EIF3I, UNC45A, RNF25, LTA4H, QRICH1, RP11-864I4.1, METTL25B, SNX17, SWI5, SPIDR, PTRH2, VRK3, NECAP1, RSL1D1, DHX34, POLDIP3, PISD,
SRP54, IFT43, TOR2A, RETREG3, SUGP1, IP6K2, COPG1, CCDC9, TIGD6, NHEJ1, GART, PES1, TRIM65, RAB34, POLR2G, IFT57, KATNA1, PRKRIP1, EEF1B2, RETREG2, CPOX, POLR1B, FAF2, NAT9, NADK,
AKAP10, ATG3, SEC24C, ZNF408, MBOAT7, ARFIP2, PARN, ATG16L1, MTA2, RDH11, DDX27, BSDC1, CAMKK2, BYSL, ZNF343, C11orf58, ELL, RABGEF1, SNIP1, DCAF4, ING4, PMS2P1, ARL16, SGCE, DUSP11,
RTEL1, BFAR, PITHD1, HMGXB3, ZBTB2, B9D2, ZUP1, PFDN6, ZNF45, M6PR, WDR75, RTCB, SLC39A1, NRBP1, MED20, EXOSC2, ERH, INTS14, JAM3, QSOX2, ATF4, JOSD1, ZNF146, DIDO1, ZNF821,
ERCC3, BABAM1, CEP164, ZFYVE1, EAPP, CREB3L4, RCC1, NAGA, ZBTB17, TMEM179B, XBP1, CNOT3, RRP36, DNAJC14, UNC50, GMDS, PRPF4, PPFIA3, C2orf42, HSPA13, COPB1, KCTD5, WDR4, PLCB3, NSUN2,
IPO4, TBCC, CSTF2T, UBE2Z, C14orf119, COG4, ACTL6A, RBM22, TSR1, MRFAP1, TPD52L2, LMBR1L, TRPC4AP, PPP4R3A, SIRT7, FBXO7, SLC71A1, ACTRT3, CA5BP1, OXSR1, C2orf76, ABCF2, ANAPC15, ZMYND19, PSME2,
TBC1D22B, DDX50, AFG2B, TBC1D23, DCUN1D5, STIMATE, XPO6, GAK, WDR46, EFTUD2, TFIP11, ZW10, TIMM44, ZNF77, PPP1R8, PSMD3, B4GALT3, ZNF547, VPS25, GANAB, BCL10, TMEM198, TATDN2, POLL, BOD1,
SMG6, TAF11, MED30, NECAP2, NELFCD, STX5, ZNF830, GAREM2, PTTG1IP, CC2D1B, RRP1B, PPP4R1L, TMEM216, VHL, ZNF696, TMEM86B, COMMD9, GNL1, ATG4B, PLRG1, PPWD1, NOLC1, PRPF19, ZFAND1, YARS2,
HARS1, BTBD10, ZKSCAN5, NOL8, ETF1, SMPD4, RARG, NXT2, BLTP2, CLIC1, PPT1, XAB2, TRIAP1, SSR2, ZNF668, WDR5, ENDOV, REEP4, RAB2B, IMP4, GPAT4, ZNF565, ZDHHC16, ABL1, RNF145,
NDEL1, CCT8, MAD1L1, VPS16, DDX31, GRB2, RNF4, TTC39C, LAMTOR4, KCTD7, RIC8A, CREB3, LSG1, NCBP2, DHX8, DPH2, DDX39B, VPS26A, CDC23, RNF181, DDAH2, FTSJ3, GOLPH3, FASTKD4, GOSR2,
FAM32A, EIF4H, RBBP5, ERGIC3, OAT, YWHAH, ZSCAN21, VIPAS39, SF3A3, AATF, DNAJC17, PSMA1, CTTN, PIGO, DESI2, RPL27, ZNF329, ELP6, IWS1, POLR1C, PRKD2, VASP, NFKB2, OSER1, MBTPS1
